Gene set: RCC-JF
Species: Homo sapiens
Database: Harmonizome dataset COSMIC Cell Line Gene CNV Profiles
Description: cell line derived from kidney (Catalogue of Somatic Mutations In Cancer)
Set type: cell line
Association: gene-cell line associations by copy number variation of gene across cell lines
Measurement: copy number variation by microarray

Low copy number (2):
AMY2A AMY1A
